Organism: Caenorhabditis elegans
Source: Alliance of Genome Resources disease annotations
Evidence codes: IEA electronic annotation

Associated genes (1):
- pbs-1 (Proteasome subunit beta): implicated via orthology, IEA based on PSMB9 (Hsa)

Further genes annotated to more specific terms (3):
pbs-2, pbs-5, pbs-7

Disease: proteasome-associated autoinflammatory syndrome
An autoinflammatory disease that is characterized by early onset, dermatitis, dysregulation of the immune response and variable features of recurrent fever, joint contractures, lipodystrophy, hepatosplenomegaly, anemia and calcifications.
Identifier: DOID:0060913
Synonyms: proteasome-associated autoinflammatory syndromes; PROTEOSOME-ASSOCIATED AUTOINFLAMMATORY SYNDROME
Parent terms: is a autoinflammatory disease; is a lipodystrophy; is a Hereditary Autoinflammatory Diseases
Child terms with annotated genes: proteasome-associated autoinflammatory syndrome 1 (1); proteosome-associated autoinflammatory syndrome 3 (1); proteosome-associated autoinflammatory syndrome 5 (1)
